TRPM7 (transient receptor potential cation channel subfamily M member 7)
Homo sapiens, KEA3, STRING.bind library

Content: physical partners from STRING

Interacting proteins (8):
PCDH15, TRPM6, A1BG-AS1, TRPM2, TRPV2, TRPV1, TRPV5, TRPV6
